protein3
Homo sapiens, Harmonizome dataset GeneRIF Biological Term Annotations

Set type: biological term
Association: gene-biological term associations from literature-supported statements describing functions of genes
Measurement: association by literature curation

Genes (31):
NFE2L2, CCL7, CHMP3, DEFB4A, DEFB103B, HOXC6, IGF2, EGF, EGFR, CYB5B, HDGFL3, MIR21, MARS1, EEF1E1, LTBP3, KEAP1, IGF2BP3, IST1, LYVE1, FRZB, AP3B1, GHR, IGF1, PLG, CCL20,
TGM2, DKK1, HPCAL1, POLR2C, SPHK1, IGFBP3
